# corpus callosum agenesis-intellectual disability-coloboma-micrognathia syndrome

Organism: Homo sapiens
Source: Alliance of Genome Resources disease annotations
Evidence codes: IAGP association of genotype and phenotype

A syndromic X-linked intellectual disability characterized by agenesis of the corpus callosum, intellectual disability, ocular coloboma, micrognathia, sensorineural hearing loss, skeletal anomalies, and short stature that has material basis in mutation in the IGBP1 gene on chromosome Xq13.1.

Associated genes (1):
- IGBP1 (immunoglobulin binding protein 1): implicated, IAGP

Identifier: DOID:0060816
Synonyms: agenesis of corpus callosum with impaired intellectual development, ocular coloboma, and micrognathia; agenesis of corpus callosum with mental retardation, ocular coloboma and micrognathia; Graham-Cox syndrome; IGBP1-related condition; MENTAL RETARDATION, X-LINKED, SYNDROMIC 28; MRXS28
Parent terms: is a syndromic X-linked intellectual disability; is a coloboma; is a Agenesis of Corpus Callosum; is a Micrognathism
